Organism: Arabidopsis thaliana
Source: Plant Cistrome DAP-seq (O'Malley et al. 2016)
Assay: DAP-seq on native, methylated leaf genomic DNA
Peaks: 491
Target rule: peak summit from 1,000 bp upstream to 200 bp downstream of the gene start

Genes with a peak near their start (210):
ACP2, ACR4, AGO5, AGY1, APD1, APX5, ARP2, AT1G04425, AT1G05925, AT1G05930, AT1G10390, AT1G11060, AT1G11940, AT1G15370, AT1G15670, AT1G17630, AT1G21740, AT1G26620, AT1G27820, AT1G29530, AT1G29540, AT1G36940, AT1G42960, AT1G47820, AT1G48870,
AT1G49560, AT1G51538, AT1G53935, AT1G55615, AT1G55820, AT1G63820, AT1G63830, AT1G65950, AT1G67250, AT1G68570, AT1G74370, AT1G76270, AT1G76440, AT1G76450, AT1G76994, AT1G79130, AT2G01023, AT2G03250, AT2G14710, AT2G17033, AT2G21670, AT2G21680, AT2G21850, AT2G24330, AT2G26882,
AT2G28400, AT2G30430, AT2G30940, AT2G31390, AT2G34585, AT2G35208, AT2G41830, AT2G42080, AT2G43880, AT2G47440, AT2G47830, AT3G06142, AT3G08030, AT3G08650, AT3G13898, AT3G14600, AT3G15605, AT3G18260, AT3G18350, AT3G22100, AT3G22810, AT3G22968, AT3G22970, AT3G23450, AT3G26922,
AT3G41979, AT3G44370, AT3G44784, AT3G44785, AT3G44790, AT3G51440, AT3G51870, AT3G52500, AT3G58260, AT3G59130, AT3G59290, AT3G59470, AT3G60090, AT3G61700, AT4G01130, AT4G06744, AT4G16530, AT4G20250, AT4G22750, AT4G23880, AT4G23882, AT4G26630, AT4G29360, AT4G30180, AT4G33985,
AT4G34881, AT4G36052, AT5G03580, AT5G03590, AT5G04600, AT5G08750, AT5G10340, AT5G11600, AT5G13410, AT5G14230, AT5G14495, AT5G15660, AT5G18700, AT5G18710, AT5G18740, AT5G18760, AT5G18770, AT5G19340, AT5G24593, AT5G25310, AT5G39220, AT5G40410, AT5G44060, AT5G45850, AT5G48110,
AT5G53030, AT5G53144, AT5G54531, AT5G61110, AT5G61280, AT5G62610, AT5G66520, ATHB-15, BBX9, BRG2, BRXL4, BSK5, BTI3, C4H, CCB3, CCS, CEL5, CID12, CKX1, CRF4, CYP51G1, CYP77A5P, CYP81D5, DIR1, EGY1,
EMB1006, EMB2763, ERF38, EXO70H7, FBH1, FLS5, G2484-1, GAD2, GAMMA CA3, GBF2, GPS1, GS2, HDG11, HSFA3, HTH, IRE1A, LAX2, LCR, LINC2, LOL2, LOS4, LUL4, MIPS2, MKK8, MLP328,
NAC052, NDC1, NF-YC8, NFU4, NPC2, NPGR1, OLEO4, PAP20, PCAP1, PDV1, PGA4, PID, PSD3, PUP9, PUX4, RBP47B, RCAR3, RGF5, RIE1, ROC7, ROF1, RPA, RPS10, SCPL45, ST4B,
TCP14, TIFY10B, TIP, TOE2, TRX1, TXR1, UBC25, VTE5, XXT5, ZPR4

Regulon: AT1G76880 binding targets
Family: Trihelix
Product: Duplicated homeodomain-like superfamily protein
GEO sample: GSM1925663
